Rv1776c+WhiB4 iModulon
Mycobacterium tuberculosis H37Rv, iModulonDB, dataset modulome

Regulator: Rv1776c and whiB4 
Function: iModulon that maps to the intersection of the Rv1776c and Rv3681c regulon
Category: Redox
Overlap with the known regulon: precision 7%, recall 71%
Method: independent component analysis of an RNA expression compendium
Expression variance explained: 0.96%

Member genes:
- Rv0250c: hypothetical protein
- hsp (Rv0251c): heat shock protein [Post-translational modification, protein turnover,and chaperones]
- dnaK (Rv0350): chaperone protein DnaK [Post-translational modification, protein turnover,and chaperones]
- grpE (Rv0351): stress response protein GrpE [Post-translational modification, protein turnover,and chaperones]
- dnaJ1 (Rv0352): chaperone protein DnaJ [Post-translational modification, protein turnover,and chaperones]
- hspR (Rv0353): heat shock protein transcriptional repressor HspR [Transcription]
- clpB (Rv0384c): chaperone protein ClpB [Post-translational modification, protein turnover,and chaperones]
- htpX (Rv0563): protease HtpX [Post-translational modification, protein turnover,and chaperones]
- Rv1072: transmembrane protein [Function unknown]
- Rv1073: hypothetical protein [Function unknown]
- ppm1 (Rv2051c): polyprenol-monophosphomannose synthase [Cell wall/membrane/envelope biogenesis]
- Rv2052c: hypothetical protein [Function unknown]
- fxsA (Rv2053c): transmembrane protein FxsA [Function unknown]
- Rv2693c: integral membrane protein [Function unknown]
- Rv2694c: hypothetical protein [Transcription]
- sigB (Rv2710): RNA polymerase sigma factor SigB [Transcription]
- Rv2742c: hypothetical protein
- Rv2743c: hypothetical protein
- 35kd_ag (Rv2744c): hypothetical protein [Transcription]
- clgR (Rv2745c): transcriptional regulator ClgR [Transcription]
- Rv3837c: phosphoglycerate mutase [Carbohydrate transport and metabolism]
